Organism: Homo sapiens
Source: GenCC gene-disease validity submissions

Genes (1):
- FLNB (filamin B): definitive (autosomal dominant, ClinGen) PMID:11807098 PMID:14991055

Disease: FLNB-associated autosomal dominant filamin related bone disorder
Identifier: MONDO:1060173
